# Severe psychomotor retardation

Organism: Homo sapiens
Source: DisGeNET, all sources
Class: Mental or Behavioral Dysfunction

Score 0.3 or more (1):
STRADA

Score 0.1 to 0.3 (2):
SLC16A2, SMC1A

Score below 0.1, mostly text-mined (19):
- ADSL (adenylosuccinate lyase)
- FMR1 (fragile X messenger ribonucleoprotein 1)
- MEF2C (myocyte enhancer factor 2C)
- PAFAH1B1 (platelet activating factor acetylhydrolase 1b regulatory subunit 1)
- PMM2 (phosphomannomutase 2)
- CDKL5 (cyclin dependent kinase like 5)
- TCF4 (transcription factor 4)
- KDM6A (lysine demethylase 6A)
- STX11 (syntaxin 11)
- MFN2 (mitofusin 2)
- VAV3 (vav guanine nucleotide exchange factor 3)
- KIF1B (kinesin family member 1B)
- SATB2 (SATB homeobox 2)
- PHGDH (phosphoglycerate dehydrogenase)
- ALG6 (ALG6 alpha-1,3-glucosyltransferase)
- FOXRED1 (FAD dependent oxidoreductase domain containing 1)
- VARS2 (valyl-tRNA synthetase 2, mitochondrial)
- PGAP1 (post-GPI attachment to proteins inositol deacylase 1)
- TARS2 (threonyl-tRNA synthetase 2, mitochondrial)

UMLS: C1854919
